GO term: positive regulation of proteasomal ubiquitin-dependent protein catabolic process
Species: Bos taurus
Database: Gene Ontology annotations
Description: Any process that activates or increases the frequency, rate or extent of the breakdown of a protein or peptide by hydrolysis of its peptide bonds, initiated by the covalent attachment of ubiquitin, and mediated by the proteasome.
Identifier: GO:0032436
Synonyms: up regulation of proteasomal ubiquitin-dependent protein catabolic process; up-regulation of proteasomal ubiquitin-dependent protein catabolic process; upregulation of proteasomal ubiquitin-dependent protein catabolic process
Parent terms: is a regulation of proteasomal ubiquitin-dependent protein catabolic process; is a positive regulation of proteasomal protein catabolic process; is a positive regulation of ubiquitin-dependent protein catabolic process
Regulates: positively regulates proteasome-mediated ubiquitin-dependent protein catabolic process
Child terms with annotated genes: positive regulation of SCF-dependent proteasomal ubiquitin-dependent catabolic process (3); positive regulation of anaphase-promoting complex-dependent catabolic process (3)
Aspect: biological process
Evidence codes: IBA biological aspect of ancestor; IEA electronic annotation; ISS sequence or structural similarity

Genes annotated directly (8):
- CLU (clusterin): involved in, ISS; IBA
- CSNK1D (casein kinase 1 delta): involved in, ISS; IBA
- GABARAP (GABA type A receptor-associated protein): involved in, ISS; IEA
- NUB1 (negative regulator of ubiquitin like proteins 1): involved in, ISS
- PLK1 (polo like kinase 1): involved in, ISS; IEA
- RACK1 (receptor for activated C kinase 1): involved in, ISS
- SOCS4 (suppressor of cytokine signaling 4): involved in, IEA; ISS
- TRIB2 (tribbles pseudokinase 2): involved in, IBA; IEA

Genes annotated directly: involved in, IBA (8):
- AXIN2 (axin 2)
- DDA1 (DET1 and DDB1 associated 1)
- DET1 (DET1 partner of COP1 E3 ubiquitin ligase)
- F1MWI1
- GSK3A (glycogen synthase kinase 3 alpha)
- HSPA1A (heat shock protein family A (Hsp70) member 1A)
- LOC100139549 (DET1- and DDB1-associated protein 1)
- TRIB3 (tribbles pseudokinase 3)

Genes annotated directly: involved in, IEA (20):
- AKT1 (AKT serine/threonine kinase 1)
- DDRGK1 (DDRGK domain containing 1)
- DVL1 (dishevelled segment polarity protein 1)
- FBXW8 (F-box and WD repeat domain containing 8)
- GSK3B (glycogen synthase kinase 3 beta)
- LRRK2 (leucine rich repeat kinase 2)
- MDM2 (MDM2 proto-oncogene)
- NKD2 (NKD inhibitor of WNT signaling pathway 2)
- NOP53 (NOP53 ribosome biogenesis factor)
- PAQR3 (progestin and adipoQ receptor family member 3)
- PIAS1 (protein inhibitor of activated STAT 1)
- PRICKLE1 (prickle planar cell polarity protein 1)
- PSMD10 (proteasome 26S subunit, non-ATPase 10)
- SH3RF2 (SH3 domain containing ring finger 2)
- SIRT1 (sirtuin 1)
- SIRT2 (sirtuin 2)
- SIRT6 (sirtuin 6)
- SOCS5 (suppressor of cytokine signaling 5)
- USP5 (ubiquitin specific peptidase 5)
- VCP (valosin containing protein)

Further genes annotated to more specific terms (5):
CCDC6, CDC20, CDC20B, MTOR, SET
